Organism: Danio rerio
Source: Gene Ontology annotations
Aspect: biological process
Evidence codes: IBA biological aspect of ancestor; IEA electronic annotation; ISS sequence or structural similarity

Genes annotated directly (2):
- galca (galactosylceramidase a): involved in, IEA; ISS; IBA
- galcb (galactosylceramidase b): involved in, IEA

GO term: galactosylceramide catabolic process
The chemical reactions and pathways resulting in the breakdown of galactosylceramides, any compound formed by the replacement of the glycosidic hydroxyl group of a cyclic form of galactose by a ceramide group.
Identifier: GO:0006683
Synonyms: galactosylceramide breakdown; galactosylceramide catabolism; galactosylceramide degradation
Parent terms: is a galactosylceramide metabolic process; is a galactolipid catabolic process; is a glycosylceramide catabolic process
